Organism: Rattus norvegicus
Source: Rat Genome Database disease ontology annotations
Evidence codes: ISO sequence orthology

Genes annotated directly (11):
- Samd9 (sterile alpha motif domain containing 9): ISO from ClinVar PMID:25741868
- Vdr (vitamin D receptor): ISO from GAD PMID:15118671
- Wnt4 (Wnt family member 4): ISO from ClinVar
- Clec16a (C-type lectin domain containing 16A): ISO from CTD PMID:18593762; ISO PMID:18593762
- RT1-Db1 (RT1 class II, locus Db1): ISO PMID:19858318; ISO PMID:21816777
- Cyp11a1 (cytochrome P450, family 11, subfamily a, polypeptide 1): ISO from ClinVar PMID:15507506
- Ciita (class II, major histocompatibility complex, transactivator): ISO from CTD PMID:18593762; ISO PMID:18593762
- RT1-Bb (RT1 class II, locus Bb): ISO PMID:12072047; ISO PMID:20455895
- Ikzf1 (IKAROS family zinc finger 1): ISO from ClinVar PMID:25741868
- Ptpn22 (protein tyrosine phosphatase, non-receptor type 22): ISO PMID:18301444
- Lonp1 (lon peptidase 1, mitochondrial): ISO from ClinVar PMID:25741868

Disease: Addison's disease
An adrenal cortical hypofunction that is characterized by insufficient steroid hormone production by the adrenal glands.
Identifier: DOID:13774
Synonyms: Addison disease; Addison disease, chronic adrenal insufficiency; Addisons disease; adrenal aplasia; adrenal hypoplasia; familial hypoadrenocorticism
Parent terms: is a adrenal cortical hypofunction; is a autoimmune disease; is a Adrenal Insufficiency
Child terms with annotated genes: MIRAGE Syndrome (1)
